Organism: Homo sapiens
Source: Gene Ontology annotations
Aspect: biological process
Evidence codes: IEA electronic annotation; ISS sequence or structural similarity

Genes annotated directly (1):
- FMN2 (formin 2): involved in, ISS; IEA

GO term: homologous chromosome movement towards spindle pole in meiosis I anaphase
The directed movement of homologous chromosomes from the center of the spindle towards the spindle poles, mediated by the shortening of microtubules attached to the chromosomes, during meiosis I anaphase.
Identifier: GO:0051758
Synonyms: meiosis I, homologous chromosome movement towards spindle pole
Parent terms: is a meiotic chromosome movement towards spindle pole; part of homologous chromosome segregation
